1'-Acetoxychavicol acetate (ACA)
Homo sapiens, miEAA, SM2miR mature

microRNAs (1):
hsa-miR-23a-3p
